mmu-miR-669b-5p
Mus musculus, Enrichr library miRTarBase 2017

Set type: experimentally supported targets of a microRNA
Resource: http://mirtarbase.mbc.nctu.edu.tw/

Genes (64):
Abl2 Ago4 Ankrd34b Arg1 Arhgef2 Asb7 Atp2b2 Barhl2 Btg1 C17ORF75 Ccdc167 Cdh2 Cdh4 Cep97 Cgas Cramp1 Ddx39b Efna5 Eif2s2 Fam227a Gnal Gprc5c Gtf2h2 Kcnj2 Mau2
Med16 Mettl9 Mfhas1 Mmp11 mt-Tp Mthfd2 Nav1 Ncoa7 Nudt19 Pacsin1 Pgm5 Pigh Pik3r3 Ppp2r5e Prkab2 Prkd3 Ptprg Rab8b Rem1 Rfx3 Rnf150 Rprd2 Rufy2 Rundc3b Sertad2
Sfrp1 Shisa6 Six6 Sppl2a Ssr1 Tent5a Ttk Uncx Wdr43 Xcr1 Xrn2 Zbtb35 ZNF226 Zscan29
